# hydro-lyase activity (GO:0016836)

Organism: Caenorhabditis elegans
Source: WormEnrichr library Coexpression Predicted GO Molecular Function 2018
Set type: genes predicted for the term from their co-expression with genes already linked to it

Genes (198):
aat-6, abhd-3.2, AC3.5, acaa-2, acl-7, acox-1.1, acox-1.2, acox-1.4, acox-1.6, acox-3, adk-1, ads-1, aldo-1, alh-1, alh-12, alh-3, alh-4, alh-5, alh-6, alh-9, amt-4, anmt-2, apy-1, aqp-7, aqp-8,
asb-2, asg-2, asp-2, asp-3, asp-5, B0303.11, B0395.3, bca-2, bcat-1, best-14, C04E12.4, C05C8.7, C14H10.3, C18B2.5, C26B9.5, C31H5.6, C38H2.2, C45E5.1, C46G7.1, cah-4, cdf-2, ceeh-2, cept-1, cpr-4, cpr-5,
cpt-2, cpz-2, cri-3, csq-1, ctl-1, ctl-2, ctsa-1.1, ctsa-2, ctsa-3.1, ctsa-4.1, cyn-1, cyn-6, cyp-33C9, daf-22, daf-9, dhcr-24, dhrs-4, dhs-3, dnpp-1, dpm-1, dpyd-1, ech-5, eelo-2, eif-3.H, elo-1,
elo-2, elo-3, elo-5, elo-6, eppl-1, etfa-1, exc-15, F09E5.3, F32H5.1, F35C8.5, F56F10.1, fard-1, fce-1, fshr-1, gba-1, gcp-2.1, gcst-1, ges-1, gldc-1, glt-1, gly-5, gly-8, gob-1, got-1.2, gsnl-1,
gst-10, gst-36, gst-42, gta-1, haao-1, haf-4, haf-9, hex-2, hmit-1.3, hpd-1, hprt-1, hrg-7, hsd-3, hyl-2, inx-15, inx-16, ipgm-1, K02F3.2, K02G10.5, K07E3.4, K12H4.7, kat-1, kgb-1, klo-1, kmo-1,
lev-11, maoc-1, mct-3, mct-4, mdh-1, mpc-1, mppa-1, mrp-3, mxl-3, nas-37, nduf-9, ndus-8, nhx-2, nhx-8, nkb-3, nuo-5, oatr-1, pan-1, pbo-4, pcp-1, pcp-2, pcp-3, pcp-4, pept-1, pfn-2,
pgp-3, phy-2, pmt-2, prdh-1, prx-5, qdpr-1, R07E3.1, R09F10.1, rhr-1, sdha-1, sgk-1, slc-36.2, smd-1, spl-1, srf-3, T02G5.7, T04B8.5, T16G12.1, tba-4, tdo-2, tnt-2, tpi-1, trak-1, tufm-1, ugt-12,
ugt-16, ugt-17, ugt-21, ugt-48, ugt-58, ugt-65, vha-11, vha-12, vha-16, vha-4, vha-5, vha-6, wah-1, Y16B4A.2, Y32F6A.4, Y32F6B.1, Y39G8B.1, Y7A5A.1, zip-3, zipt-13, zipt-2.1, ZK550.6, zmp-3
